# GOBP_NEGATIVE_REGULATION_OF_INCLUSION_BODY_ASSEMBLY

Organism: Homo sapiens
Source: MSigDB 2026.2.Hs, GO biological process

negative regulation of inclusion body assembly

Members (13):
- DNAJA4 (DnaJ heat shock protein family (Hsp40) member A4)
- DNAJB1 (DnaJ heat shock protein family (Hsp40) member B1)
- DNAJB2 (DnaJ heat shock protein family (Hsp40) member B2)
- DNAJB3P (DnaJ heat shock protein family (Hsp40) member B3, pseudogene)
- DNAJB6 (DnaJ heat shock protein family (Hsp40) member B6)
- DNAJB8 (DnaJ heat shock protein family (Hsp40) member B8)
- HSPA1A (heat shock protein family A (Hsp70) member 1A)
- HSPA1B (heat shock protein family A (Hsp70) member 1B)
- HSPA2 (heat shock protein family A (Hsp70) member 2)
- IFNB1 (interferon beta 1)
- MIR219A1 (microRNA 219a-1)
- SACS (sacsin molecular chaperone)
- SORL1 (sortilin related receptor 1)

Exact source: GO:0090084
